# 1700001L19Rik

Organism: Mus musculus
Source: miEAA, miRTarBase mature

microRNAs (1):
- mmu-miR-190a-5p
